# MRPL52

Organism: Homo sapiens
Source: miEAA, NPInter mature

microRNAs (10):
hsa-miR-1271-3p, hsa-miR-182-3p, hsa-miR-296-3p, hsa-miR-299-3p, hsa-miR-3184-3p, hsa-miR-370-3p, hsa-miR-375-3p, hsa-miR-423-5p, hsa-miR-6893-3p, hsa-miR-96-5p
